speech disorder
Saccharomyces cerevisiae S288C, Alliance of Genome Resources disease annotations

A communication disorder that involves difficulty with the act of speech production.

Identifier: DOID:92
Synonyms: aprosodia; Aprosodic Speech; cluttering; dysglossia; dyslalia; rhinolalia
Parent terms: is a communication disorder
Child terms with annotated genes: neurodevelopmental disorder with hypotonia, stereotypic hand movements, and impaired language (2); neurodevelopmental disorder with speech impairment and dysmorphic facies (1); progressive ataxia absent speech neurodevelopmental disorder with poor growth and dysmorphic facies (1); Vissers-Bodmer syndrome (1); articulation disorder (1)
Evidence codes: IEA electronic annotation

Associated genes (3):
- GPA1 (guanine nucleotide-binding protein subunit alpha): implicated via orthology, IEA based on GNAI1 (Hsa)
- GPA2 (guanine nucleotide-binding protein subunit alpha): implicated via orthology, IEA based on GNAI1 (Hsa)
- TAN1 (putative tRNA acetyltransferase): implicated via orthology, IEA based on THUMPD1 (Hsa)

Further genes annotated to more specific terms (6):
SMP1 HRD3 RLM1 SET1 CDC39 MIP1
